# ribonuclease H2 complex

Organism: Caenorhabditis elegans
Source: Gene Ontology annotations
Aspect: cellular component
Evidence codes: IBA biological aspect of ancestor; IEA electronic annotation

A protein complex that possesses ribonuclease H activity, in which the catalytic subunit is a member of the RNase H2 (or HII) class. For example, in Saccharomyces the complex contains Rnh201p, Rnh202p and Rnh203p.

Genes annotated directly (3):
- F21D5.6 (Ribonuclease H2 subunit B wHTH domain-containing protein): part of, IEA; IBA
- rnh-2 (Ribonuclease H2 subunit A): part of, IBA
- ZK1127.13 (Phage tail protein): part of, IEA

Identifier: GO:0032299
Synonyms: RNase H2 complex
Parent terms: is a intracellular protein-containing complex; is a catalytic complex
